Organism: Sus scrofa
Source: Gene Ontology annotations
Aspect: biological process
Evidence codes: IBA biological aspect of ancestor; IEA electronic annotation

Genes annotated directly (4):
- HOXC11 (homeobox C11): involved in, IBA
- OSR1 (odd-skipped related transcription factor 1): involved in, IEA
- HOXA11 (homeobox A11): involved in, IBA
- HOXD11 (homeobox D11): involved in, IBA

Further genes annotated to more specific terms (1):
CTNNB1

GO term: embryonic skeletal joint morphogenesis
The process in which the anatomical structures of skeletal joints are generated and organized during the embryonic phase. A skeletal joint is the connecting structure between the bones of the skeleton.
Identifier: GO:0060272
Parent terms: is a embryonic skeletal system morphogenesis; part of embryonic skeletal joint development
Child terms with annotated genes: embryonic skeletal limb joint morphogenesis (2)
